TORC1 complex assembly
Macaca mulatta, Gene Ontology annotations

The aggregation, arrangement and bonding together of a set of components to form a TORC1 complex.

Identifier: GO:1905669
Synonyms: nutrient sensitive complex assembly; nutrient sensitive complex formation; rapamycin and nutrient-sensitive TOR complex assembly; rapamycin and nutrient-sensitive TOR complex formation; TOR complex 1 assembly; TOR complex 1 formation
Parent terms: is a protein-containing complex assembly
Aspect: biological process
Evidence codes: IEA electronic annotation

Genes annotated directly (2):
- PIH1D1 (PIH1 domain containing 1): involved in, IEA
- TRAF2 (TNF receptor associated factor 2): involved in, IEA
